Disease: trichinosis
Species: Rattus norvegicus
Database: Rat Genome Database disease ontology annotations
Description: A parasitic helminthiasis infectious disease that involves parasitic infection of animals and humans by Trichinella spiralis, Trichinella nativa or Trichinella britovi. Intestinal invasion causes diarrhea, abdominal pain and vomiting. Larval migration into muscle tissues can cause periorbital and facial edema, conjunctivitis, fever, myalgias, splinter hemorrhages, rashes, and blood eosinophilia. Myocarditis, central nervous system involvement, and pneumonitis can also occur.
Identifier: DOID:9784
Synonyms: human trichinelloses; Human Trichinellosis; trichinella spiralis infection; Trichinelliases; Trichinelliasis; Trichinelloses
Parent terms: is a Enoplida Infections
Evidence codes: IEP expression pattern; ISO sequence orthology

Genes annotated directly (6):
- Slc6a4 (solute carrier family 6 member 4): ISO PMID:16336502
- Tslp (thymic stromal lymphopoietin): disease progression, ISO PMID:23024277
- Slc17a8 (solute carrier family 17 member 8): IEP PMID:22160634
- Il10 (interleukin 10): ISO PMID:23465441
- Lta (lymphotoxin alpha): ISO PMID:19564380
- Tnf (tumor necrosis factor): ISO PMID:19564380
